# amine transport

Organism: Canis lupus familiaris
Source: Gene Ontology annotations
Aspect: biological process
Evidence codes: IEA electronic annotation

The directed movement of amines, including polyamines, organic compounds containing one or more amino groups, into, out of or within a cell, or between cells, by means of some agent such as a transporter or pore.

Genes annotated directly (1):
- SLC22A2 (solute carrier family 22 member 2): involved in, IEA

Further genes annotated to more specific terms (7):
SLC18A1, AQP8, FLVCR2, SLC18A2, RHAG, SLC44A2, FLVCR1

Identifier: GO:0015837
Parent terms: is a nitrogen compound transport
Child terms with annotated genes: aminergic neurotransmitter loading into synaptic vesicle (2); methylammonium transport (2); ethanolamine transport (3)
